# indole-3-acetaldehyde reductase (NADH) activity

Organism: Saccharomyces cerevisiae S288C
Source: Gene Ontology annotations
Aspect: molecular function
Evidence codes: RCA reviewed computational analysis

Catalysis of the reaction: indole-3-ethanol + NAD+ = (indol-3-yl)acetaldehyde + H+ + NADH.

Genes annotated directly (6):
- ADH2 (alcohol dehydrogenase ADH2): enables, RCA (part of L-tryptophan catabolic process; occurs in cytosol; has input hydron; has input indol-3-ylacetaldehyde; has input NADH(2-))
- ADH1 (alcohol dehydrogenase ADH1): enables, RCA (part of L-tryptophan catabolic process; occurs in cytosol; has input hydron; has input indol-3-ylacetaldehyde; has input NADH(2-))
- ADH5 (alcohol dehydrogenase ADH5): enables, RCA (part of L-tryptophan catabolic process; occurs in cytosol; has input hydron; has input indol-3-ylacetaldehyde; has input NADH(2-))
- ADH4 (alcohol dehydrogenase ADH4): enables, RCA (part of L-tryptophan catabolic process; occurs in cytosol; has input hydron; has input indol-3-ylacetaldehyde; has input NADH(2-))
- ADH3 (alcohol dehydrogenase ADH3): enables, RCA (part of L-tryptophan catabolic process; occurs in cytosol; has input hydron; has input indol-3-ylacetaldehyde; has input NADH(2-))
- SFA1 (bifunctional alcohol dehydrogenase/S-(hydroxymethyl)glutathione dehydrogenase): enables, RCA (part of L-tryptophan catabolic process; occurs in cytosol; has input hydron; has input indol-3-ylacetaldehyde; has input NADH(2-))

Identifier: GO:0047018
Parent terms: is a alcohol dehydrogenase (NAD+) activity
